GO0071526 semaphorin plexin signaling pathway
Homo sapiens, miEAA, miRWalk GO mature

microRNAs (22):
hsa-miR-193b-3p, hsa-miR-16-5p, hsa-miR-155-5p, hsa-miR-331-3p, hsa-miR-215-5p, hsa-miR-186-5p, hsa-miR-222-3p, hsa-miR-214-3p, hsa-miR-181a-5p, hsa-miR-125b-5p, hsa-miR-19b-3p, hsa-miR-92b-3p, hsa-miR-124-3p, hsa-miR-26b-5p, hsa-miR-615-3p, hsa-miR-335-5p, hsa-miR-1-3p, hsa-miR-192-5p, hsa-miR-30c-5p, hsa-miR-484, hsa-miR-25-3p, hsa-let-7b-5p
